Organism: Homo sapiens
Source: MSigDB 2026.2.Hs, GO biological process

Members (5):
SIRT2, LDLR, HSP90AA1, APOE, RARRES2

Gene list: GOBP_RESPONSE_TO_CALORIC_RESTRICTION
response to caloric restriction
Exact source: GO:0061771
